Shwachman Syndrome
Homo sapiens, Harmonizome dataset DisGeNET Gene-Disease Associations

Link: https://www.disgenet.org/browser/0/1/0/C0272170
Set type: disease
Association: gene-disease associations curated from genetic association studies
Measurement: genetic association by data aggregation from genome-wide association and other genetic association studies

Genes (45):
- ACTB (actin beta)
- ALB (albumin)
- ARHGEF12 (Rho guanine nucleotide exchange factor 12)
- ASXL1 (ASXL transcriptional regulator 1)
- ATM (ATM serine/threonine kinase)
- CEBPA (CCAAT enhancer binding protein alpha)
- CEBPB (CCAAT enhancer binding protein beta)
- CFTR (CF transmembrane conductance regulator)
- CSF3 (colony stimulating factor 3)
- CYBB (cytochrome b-245 beta chain)
- CYP2E1 (cytochrome P450 family 2 subfamily E member 1)
- DNAJC21 (DnaJ heat shock protein family (Hsp40) member C21)
- EFL1 (elongation factor like GTPase 1)
- EIF6 (eukaryotic translation initiation factor 6)
- FHIT (fragile histidine triad diadenosine triphosphatase)
- GDF9 (growth differentiation factor 9)
- IKZF1 (IKAROS family zinc finger 1)
- L3MBTL1 (L3MBTL histone methyl-lysine binding protein 1)
- LYZ (lysozyme)
- MYC (MYC proto-oncogene, bHLH transcription factor)
- PAFAH1B1 (platelet activating factor acetylhydrolase 1b regulatory subunit 1)
- PRPH2 (peripherin 2)
- PTEN (phosphatase and tensin homolog)
- RPA1 (replication protein A1)
- RPL4 (ribosomal protein L4)
- RPS19 (ribosomal protein S19)
- RUNX1 (RUNX family transcription factor 1)
- SBDS (SBDS ribosome maturation factor)
- SDS (serine dehydratase)
- SERPINI2 (serpin family I member 2)
- SF3B1 (splicing factor 3b subunit 1)
- SLC6A3 (solute carrier family 6 member 3)
- SMAD2 (SMAD family member 2)
- SOD2 (superoxide dismutase 2)
- SRP54 (signal recognition particle 54)
- TAL1 (TAL bHLH transcription factor 1, erythroid differentiation factor)
- TET2 (tet methylcytosine dioxygenase 2)
- TGFB1 (transforming growth factor beta 1)
- TGFB3 (transforming growth factor beta 3)
- TP53 (tumor protein p53)
- TPP1 (tripeptidyl peptidase 1)
- TPST1 (tyrosylprotein sulfotransferase 1)
- TST (thiosulfate sulfurtransferase)
- TYW1 (tRNA-yW synthesizing protein 1 homolog)
- YWHAE (tyrosine 3-monooxygenase/tryptophan 5-monooxygenase activation protein epsilon)
